Transcription factor: TBX20 (T-box transcription factor 20)
Species: Homo sapiens
Database: ChEA3 tissue library, circulatory
Content: genes co-expressed with the factor in samples of this tissue

Co-expressed genes (300):
ADCY5, HRC, RBM24, WNK2, C14orf180, MYOM1, CKMT2, MTUS2, MYOM2, FBXO40, TNNI3K, CACNB2, CKM, TCAP, TXLNB, SORBS1, PAIP2B, SPHKAP, TNNT2, SLC4A3, CH17-472G23.4, B4GALNT3, KCNH2, ITGA9, PIP5K1B,
RPL3L, RBM20, RP11-56H7.2, SLC25A4, PGAM2, C10orf71, TNNC1, TNNI3, MYL3, FABP3, LRRC2, OBSCN, DHRS7C, RP11-203L2.3, LMOD2, RP11-693N9.1, ART3, COX6A2, ASB11, HFM1, MYOZ2, HSPB3, CPT1B, ADPRHL1, RP11-96A1.4,
PDZD2, SLC8A1, MYH7B, DUSP26, USP2, TMOD1, PRSS45P, MYBPC3, QRFPR, RPL7P3, RP11-415I12.2, PRSS42P, HHATL, KIF1A, SLC27A6, RP11-1081M5.3, RETREG1, MYH7, CAV3, PKP2, RP11-30P21.2, ASB10, CTNNA3, TATDN2P3, AKAP19,
ADHFE1, NMRK2, SLC2A4, RORC, CYP2J2, DIPK1C, TACC2, SPTB, LARGE1, MLIP, GPR17, NDRG2, SRL, SLC5A1, KLHL38, PTP4A3, MAN1A2P1, PRSS50, KBTBD13, VXN, LARP4P, SORBS2, TPO, DMD, RP11-812D23.1,
TPST2P1, ACE2, KLHL31, RBFOX1, HAND1, RNF207, MYH14, DPY19L2, CFAP61, AF121897.4, PACRG, LRRN1, HMGCS2, LARP7P4, TRIM63, TESC, RP11-174O3.3, CASQ2, MB, MYL2, RYR2, SMPX, PRSS44P, LRRC14B, PRKAA2,
RP4-597J3.1, CDIN1, TUBB4BP5, CCDC141, PPP1R9A, ABRA, SLC26A9, MICAL3, AC009313.2, LDB3, GFRA1, PNPLA7, CRYM, TRDN, RP11-648L3.1, DES, DSCAML1, C10orf62, RD3L, LRRC39, MEF2A, CBX7, RPL5P14, TSPOAP1, PIK3R1,
ARHGAP10, RP1-206D15.5, PRDM16, SLC19A2, SLC2A3P2, RP11-65E10.1, TRIM54, PARM1, PLCXD3, RP11-597M17.2, RP11-588F10.1, ATP1A3, KLHL24, ACTN2, CTNND2, RP11-666A20.3, GALNT17, LDHD, EPHX2, PLIN5, PPARGC1B, GULOP, USP13, KLF15, F8,
AASS, STOX2, MYZAP, IGSF9B, EGF, FXYD1, PPARGC1A, CASZ1, KCNQ1, FITM2, CTD-2183H9.7, CFL1P3, DPY19L2P1, ERBB4, GPAT3, POPDC2, UNC45B, CTB-50L17.14, ANO5, CDK18, RP11-141C7.2, WI2-1896O14.1, DPF3, SMIM5, MTND1P21,
ROPN1B, PLCB4, RP11-507J18.1, OR6U2P, PLA2G5, NANOGP4, SMYD2, LRRC53, ADCY1, KCNJ8, TATDN2P1, GRIK3, RP11-93H12.3, MROH5, HMGN1P16, RP11-618N24.1, ATP1A2, CSNK1A1P1, SCN5A, RPL21P47, ESRRG, PDE4DIP, YBX2, TNNI1, MPPED2,
GPD1L, ASPG, NT5C1A, BMP7, ACOT11, PDE3A, L3MBTL4, FN3K, APOBEC2, CPEB4, LRRC10, ZNF106, PER1, HIF3A, TRPM7, UBE2V1P7, MAOB, PPP1R3A, ALPK2, NEBL, AKAP13, PER3, BMPR1AP1, UBE2L2, LRRC77P,
CRY2, PPP1R1A, ANK2, CORIN, UBR3, LRRTM3, PLN, GKAP1, FAM151A, LAMA2, DSP, ECM1P2, NEXN, RBPMS2, ALDH6A1, RP11-83M16.4, LPL, BCO2, COQ8A, JPH2, FPGT-TNNI3K, APOD, ABCC5, FHOD3, COBL,
PRODH, SLC25A27, CLGN, TENM2, ASB2, TLCD4, MARK3, RP11-315D13.1, CAMK2A, RAP1GAP2, CXXC4, TRIM55, GRID1, IP6K3, PFKFB2, FILIP1, MCF2L, ZNF91, PPM1L, NR4A1, PRELP, RP11-748L13.2, ST8SIA5, CACNA1C, MYOT
